Organism: Rattus norvegicus
Source: Gene Ontology annotations
Aspect: biological process
Evidence codes: IBA biological aspect of ancestor; IDA direct assay; IEA electronic annotation; IGI genetic interaction; ISO sequence orthology

Genes annotated directly (7):
- Ankrd6 (ankyrin repeat domain 6): acts upstream of or within, ISO
- Dab2 (DAB adaptor protein 2): involved in, IEA; ISO
- Gpc3 (glypican 3): acts upstream of or within, IDA PMID:15537637; IGI with UniProtKB:Q9QXQ7 PMID:15537637; ISO
- Abl2 (ABL proto-oncogene 2, non-receptor tyrosine kinase): acts upstream of or within, ISO | involved in, IEA
- Plekha4 (pleckstrin homology domain containing A4): involved in, IBA; IEA; ISO
- Mllt3 (MLLT3, super elongation complex subunit): acts upstream of or within, ISO
- Abl1 (ABL proto-oncogene 1, non-receptor tyrosine kinase): acts upstream of or within, ISO | involved in, IEA

GO term: positive regulation of Wnt signaling pathway, planar cell polarity pathway
Any process that activates or increases the frequency, rate or extent of Wnt signaling pathway, planar cell polarity pathway.
Identifier: GO:2000096
Synonyms: positive regulation of PCP pathway; positive regulation of Wnt receptor signaling pathway, planar cell polarity pathway; positive regulation of Wnt receptor signalling pathway, planar cell polarity pathway; positive regulation of Wnt-activated signaling pathway, planar cell polarity pathway
Parent terms: is a positive regulation of non-canonical Wnt signaling pathway; is a regulation of Wnt signaling pathway, planar cell polarity pathway
Regulates: positively regulates Wnt signaling pathway, planar cell polarity pathway
